COG5
Homo sapiens, Enrichr library BioPlex 2017

Set type: proteins that physically interact with the named protein or belong to its complex
Resource: http://bioplex.hms.harvard.edu/

Genes (21):
ATP7A, BSG, CCDC136, CD274, COG1, COG2, COG3, COG4, COG6, COG7, COG8, COMMD8, COMTD1, DTNBP1, IFFO1, NIN, PARP16, PCM1, STX4, VSIG1, VSIG2
